# aspartoacylase activity

Organism: Gallus gallus
Source: Gene Ontology annotations
Aspect: molecular function
Evidence codes: IEA electronic annotation

Catalysis of the reaction: N-acyl-L-aspartate + H2O = a fatty acid anion + L-aspartate.

Genes annotated directly (1):
- ASPA (aspartoacylase): enables, IEA

Identifier: GO:0019807
Parent terms: is a hydrolase activity, acting on carbon-nitrogen (but not peptide) bonds, in linear amides
